microRNA set: argininosuccinate metabolic process (GO:0000053)
Species: Mus musculus
Database: miEAA, GO Annotations indirect mature

microRNAs (4):
mmu-miR-127-5p, mmu-miR-22-3p, mmu-miR-411-3p, mmu-miR-470-5p
